Organism: Mus musculus
Source: Alliance of Genome Resources disease annotations
Evidence codes: IEA electronic annotation

Associated genes (1):
- Kl (klotho): implicated via orthology, IEA based on KL (Hsa)

Further genes annotated to more specific terms (1):
Slc26a2

Disease: spondylosis
A bone structure disease that involves degeneration between vertebra located in vertebral column.
Identifier: DOID:2247
Synonyms: Spondylosis Deformans; spondylosis with myelopathy
Parent terms: is a spinal disease; is a bone structure disease
Child terms with annotated genes: spondylolysis (1)
